# Dithiothreitol

Organism: Homo sapiens
Source: Harmonizome dataset CTD Gene-Chemical Interactions
Set type: chemical
Association: gene-chemical associations by manual literature curation
Measurement: association by literature curation

Genes (61):
ADORA1 AKT1 ALAD APEX1 AR AS3MT BCL2 CALU CASP3 CASP8 CASP9 CAT CBR1 CFTR CHUK CYP1A1 CYP7A1 EIF2A EIF2AK3 ERN1 ESR1 F3 HIF1A HSD11B2 HSPA5
IKBKB IL1A IL5 IL5RA JUN MAP3K5 MAPK1 MAPK3 MAPK8 MGST1 MSRB2 MSRB3 NAT1 NFKB1 NFKBIA NOS2 NR3C1 NRGN NUDT9 OGDH P2RX2 PAPSS1 PARP1 PDCD6IP PLOD3
PTGS2 PTPN1 RCN2 RELA SOD2 THY1 TLR4 TNF TP53 TRPC5 XDH

Link: http://ctdbase.org/detail.go?type=chem&acc=D004229
